18698033-tableS1-AURKA
Homo sapiens, Harmonizome dataset GeneSigDB Published Gene Signatures

Study: PMID:18698033
Link: http://genesigdb.org/genesigdb/signaturedetail.jsp?signatureId=18698033-tableS1-AURKA
Set type: PubMedID
Association: gene-PubMedID associations by PubMedID of publication reporting gene signature
Measurement: association by data aggregation

Genes (226):
ERCC6L, LAPTM4B, LAS1L, EIF4A3, AK5, DIRAS3, ARB2A, HPRT1, GEM, POLR2D, RPS6KB2, EXOSC4, LRRC17, GNG11, TRIM24, TMEM204, CAV1, RNASEH2A, DUSP6, ARHGAP11A, WNT5A, CDC20, CNIH4, TGFB3, KIF2C,
ADRM1, NUDT1, SHCBP1, PELI2, BCKDHB, TRPM2, PIR, JHY, MAD2L1, MCM10, SEMA5A, CHMP1A, AZIN1, GLRX2, TGFBR3, STMN1, FRY, SPAG5, FIRRM, GAS6, TK1, TTF2, TGIF2, H2AX, SLC26A3,
DLX2, ENOX1, ZFHX4, S100P, ERMAP, CACNA2D3, ARHGDIB, COQ2, LPAR6, HSF1, EXO1, OLFML3, RIPPLY3, SNX1, KIZ, NUP155, THYN1, TIMELESS, STIL, DDX56, KERA, SNRK, PKMYT1, FOXM1, WDR45B,
ABCA6, FMOD, GINS3, GINS2, DKK2, ZNF250, PLXDC1, ZNF706, ANG, RRM2, DOCK1, FZD4, TPX2, PER1, UCKL1, RBMS3, FST, SLC2A1, CCNB1, SUV39H1, CENPU, FRZB, LMNB2, STRAP, LACTB2,
RCE1, PIMREG, RPP38, PUF60, F3, SCNN1B, POLD1, CDC6, LHFPL6, AHSA1, SOX17, MCM2, FCER1A, AQP1, TPD52L1, RRS1, CCHCR1, CTDSP1, NDUFS1, SNRPC, NKRF, STEAP1, GTSE1, LETM1, SPARCL1,
NEK2, C1RL, CKS1B, VWA5A, ESRP1, PLSCR4, KIF4A, STARD13, UBE2C, CDC7, OS9, TMEM177, SFRP4, SUPV3L1, SORBS1, HMBOX1, TLR3, SLC39A4, VTCN1, MRGBP, GGH, SF3B2, CENPN, JMJD4, CDKN3,
AUNIP, NEIL3, NCAPH, IGF1, CDCA4, RUNX1T1, COIL, SNRPD3, CENPA, ZNF165, CSTF2, GCAT, ATAD5, CKS2, DDX39A, GNG12, LRRC59, BORCS6, BLM, STRA13, YTHDF1, SPRY1, KIF20A, YBX2, CCNB2,
RUVBL1, ITGBL1, TNS2, TFPT, GNAZ, DHTKD1, TYMS, AURKA, HSD17B10, THBD, TACO1, DST, ISOC2, EEF1B2P3, BIRC5, CKAP5, INSIG1, CHCHD2, TSEN34, FADD, SLIT2, MYO9A, TRIP13, PRIM1, CDH5,
WLS, TIMM10, MRPL58, THOP1, DTYMK, FCGBP, GALC, SCAPER, CYBRD1, LIMCH1, APLP1, TOMM34, MT1P3, TTC38, HOXB6, SPRY2, NR2F2, HNRNPA2B1, ADGRA2, ESD, SS18L1, RFC4, OGN, TUBG1, FOS,
MCM3
